# GOBP_POSITIVE_REGULATION_OF_CELLULAR_RESPONSE_TO_INSULIN_STIMULUS

Organism: Homo sapiens
Source: MSigDB 2026.2.Hs, GO biological process

positive regulation of cellular response to insulin stimulus

Members (21):
ADIPOR1 C1QTNF12 CTSD ECHDC3 ERFE GKAP1 IGF2 INS IRS1 LEP NR1H4 OSBPL8 PAK1 PRKCZ PTPN1 PTPN11 SIRT1 SNX5 SORBS1 SORL1 ZBTB7B

Exact source: GO:1900078
